ZBTB44 (zinc finger and BTB domain containing 44)
Homo sapiens, GTRD 20.06

Method: at least one ChIP-seq meta-cluster of the factor in the promoter, -1000 to +100 bp from the transcription start site

Bound genes (883):
WDR26, FABP5P3, NFIA, LINC01089, AC126696.1, TSTD2, ENSG00000234789, MIR99AHG, BSCL2, RERE, TLE6, FBXW2, PHF21A, TP53I13, PCBP2, ENSG00000272677, TFEB, TTC13, COMMD2, RAB30, AP3B1, CDKL5, ENSG00000261514, AC095057.2, AURKAIP1,
TNS2-AS1, EGLN2, PRR14L, LINC02980, INHBE, TMEM14C, AC127024.2, STK17B, ENAH, FGD4, KMT5A, G6PC3, STOML1, BASP1, DRG2, ADAMTS6, NOSIP, SARAF, RNU4ATAC16P, DLX2, ZC3H12C, ENSG00000273046, LMNB1-DT, CDKN2C, BICD1,
DRAP1, ZZZ3, NMT2, RBMS3, MED15, EPC1, IGFLR1, PBK, GALNTL5, PIAS4, AP001267.2, B3GALT4, HTR7P1, LOC124904769, TMCC2, NAA16, ADGRF4, TMOD1, MRPS15, GTSF1, LINC02643, ARL14EPL, BLCAP, CRIPTO, FBXL16,
ENSG00000251131, AL592431.1, NUP43, RNU6-532P, ENSG00000256742, FAM217B, PTPRD, CEBPA, ZC2HC1A, CLDN7, LTBR, PAXBP1, TNS2, FAM149A, EFEMP2, BMF, KCTD14, DSTYK, EYA3, PKN2, RAPGEF4-AS1, VLDLR-AS1, PLD3, ZFX, ZNF281,
TOP3B, HEBP1, MIR5188, SEMA6D, ANXA9, WDR62, AC004771.4, BICDL1, LINC01775, RFTN1, ENSG00000225675, NEDD4L, IFI27L1, AFF4-DT, TBL1X, ST6GALNAC2, AC108134.2, DLGAP4-AS1, AARS2, ENSG00000251537, RPL27, KATNB1, ENSG00000004866, HNRNPD, CSTBP1,
RAB30-DT, DUSP6, ENSG00000204055, CAV1, LINC01275, LRRC1, ENSG00000154874, ZFX-AS1, ACVR1, EPB41L4B, CENPT, DGLUCY, RNU4-1, LINC02028, FASTK, AL353801.3, SMU1, ENSG00000228169, PTCH1, CHCHD7, SRCIN1, RAB2A, USP3, CATSPERG, KBTBD2,
ENSG00000249069, NFIB, BPNT1, LOC101927557, PCM1, SH2B3, PTK2, SPRY2, FAM3C, TMEM79, CEP135, DHRS13, LRRC49, HOTAIRM1, CELF2, HOXA1, RTEL1, SLC16A6, WDR70, ENSG00000169084, LIG3, FLT3, RPGRIP1, ENSG00000264914, RFFL,
GBA1, DCAF8-DT, FAM174C, CYP39A1, ENSG00000226580, ENSG00000261348, SNORD118, SLC39A3, TLK2, TM7SF3, ENSG00000249776, PFDN4P1, ENSG00000206120, MAST4, TLCD3B, ULBP1, EPRS1, PRUNE2, HSF2BP, ATN1, CFAP74, N4BP1, HOXB8, USP44, CAND1,
POC5, AMN1-AS1, FBRS, ALKBH3-AS1, HIP1R, DHTKD1, ZNF609, MAML1, RO60, LOC101928782, PDK3, AC104985.2, EML2, REEP5, RWDD1, MDC1, CACNB2, PCSK6-AS1, LGALS1, RBBP5, RNF145, LRP6, C11orf68, NREP, PDCD10,
PGK1, SPAG8, HOXB9, AMN1, DYNC1I1, EFNA5, PPP2R2B, IGF1R, CENPU, RBM17, GCHFR, ACAT2, TMCC3, FREM2, ENSG00000276528, ITGA8, KDM1A, CCT6B, ENSG00000215905, ARID1A, LCORL, MRPL4, IGFBP5, RNF43, CHSY1,
WDR6, JAKMIP2, TSEN2, UBB, SIAH1, ARHGAP29, MAN1C1, FRYL, ENSG00000258881, AC009509.2, AL161937.1, PURA, DHFR, CLN8, MIR759, DLC1, TRIM2, COG2, FBXO32, VPS13B, FAM222A, SLX4IP, DZIP1L, BAHD1, VPS51,
ENSG00000276418, ARHGEF6, TFAP2A, SUGT1, PIWIL2, SOCS2, POC1A, ZBED3, ENSG00000269961, PRRT3-AS1, CALD1, ENSG00000224093, GAS1, ZNF668, MAP2K5, AC096920.1, DLX6, MIR449C, CRYBG1, RRP1B, ZNF416, ENSG00000264538, ATP6V0D1-DT, MICALL1, AC010735.2,
DISP1, LYPD5, PIERCE2, TGIF1, MGRN1, KTI12, ZCCHC4, RPTOR, MSH3, POLE, MKLN1, TMEM134, CSDE1, HAP1, CKB, ANO8, C1orf35, SMG5, AC090844.2, PTEN, UBE2F-SCLY, ENSG00000256632, CTNNA1, DYNC1I2, AGTPBP1,
NKPD1, AATBC, GSTCD, MARVELD3, AL049648.1, ANKDD1B, ZNF217, POLR1F, ATXN2, PPP1CC, NFE2L1, CSNK1G3, HEXIM2, KLKP1, URI1, CUEDC2, ENO3, ENSG00000228839, MBNL1, MRPL55, FYTTD1, NCAM1-AS2, LMNB1, PRR12, FBXL20,
ORC4, HOXC4, ZMYND12, ENSG00000273433, ENSG00000276784, MDM2, SUGT1-DT, RGS20, RBL1, HEATR1, SLC16A2, ANKRD13A, KCTD5, CLASP2, CASKIN2, HOXA3, ENSG00000164393, SYNPO2, ENSG00000235944, SSX2IP, LOC100130612, AL049794.2, ZNF428, ENSG00000237663, CSNK1G2,
GTF2IP4, CHCHD2P1, HOXC6, SLC25A27, IFI6, GTPBP3, LRIG3-DT, ANKRD40, ZYG11B, DDX24, USP22, CHRNA9, LGR4-AS1, SRCAP, ENSG00000271857, CWC25, EMC9, CITED2, ENSG00000279901, TSC22D4, TPD52, CLCN3, RNF217, PRRG2, MAPK8IP3,
SMAD1, ETF1, HEXA-AS1, NCAM1, BCRP2, NAP1L2, PTPA, FBXW9, SEMA7A, ENSG00000259354, JPX, AL645924.1, AC242426.2, ENSG00000224505, PIK3IP1, LRRC41, SCN8A, ABHD12, PGAM1P5, ENSG00000278863, GALNT12, TSEN54, MACF1, KLF7, MAP1LC3B,
ITPRIP, ENSG00000238045, YWHAZ, SBK1, HNRNPU, ENSG00000275646, ARB2A, YPEL3, EBF3, WDR37, SPAG7, LINC02739, RCAN1, ERCC5, CDC42SE1, ANKRD18B, ATXN7, ENSG00000227589, EMX2OS, EIF2B5, MBD5, LGALS8, KDM2B, ELP3, ENSG00000259424,
ELF1, FCHSD2, IFI44L, TEX261, TEF, PXMP2, ENSG00000272801, BAZ2A, CCDC183, RNF220, YPEL3-DT, CASTOR3P, RNF182, FAF1, RRP1, MCMBP, GRK6, TMEM52, PPP1R3D, DNAJC6, AC011445.2, CHD9, NIPBL, GATA2, UCHL5,
PPFIBP1, LINC02846, ERGIC2, RHOF, AC025370.1, NCOA7, CABLES2, FAM133A, AC110285.6, PPCS, VLDLR, CCNO-DT, NEGR1, SINHCAF, LRP8, CUEDC1, HOXA9, CDH3-AS1, DOC2A, NCBP1, ORMDL3, SAMD11, CSK, TPD52L1, KDM2A,
AL109614.1, DCP1A, AKAP11, SAMD4B, ENSG00000253552, RPS26, PMM1, EDEM2, FRY, MARK4, STK40, CAPNS1, ZMYND8, RABGAP1L, PEMT, PLCH1, EXTL2, FIS1, TSHZ1, TSC22D2, AL512791.1, ZNF510, STAT6, CCNO, HTR3A,
SCML4, FOXP2, WDR7, UBE2F, ENSG00000188002, YARS2, AL160291.1, PRKAB2, H2AC11, LINC02609, NOG, TXNRD1, STX4, ATP2C1, ENSG00000259532, PXK, MAP6, PRICKLE2-AS3, RANBP1, AC087521.3, PARP16, NUTM1, ENPP3, KLRK1, TBCC,
CDC42BPA, ATF6, HERC5, PSPC1, UBC, ENSG00000236648, LINC02288, ZDHHC8, NOL4, ASPSCR1, ENSG00000244573, ENSG00000272679, LINC01750, SLC38A1, LMO4, RNU7-27P, SLFN12, PSIP1, CEBPA-DT, WNT10A, MARCHF8, KSR2, SNCAIP-AS3, LASP1, RBM27-POU4F3,
MRPS31, CCDC33, TFAP4, AC124067.1, PIEZO1, RNU6ATAC34P, ATG5, BBC3, CSRNP3, INTS12, ZMIZ1, EMC4, ZBTB17, AL356859.1, GNB2, YAP1, ENSG00000274430, PLK3, TRERF1, HEXA, TBC1D9, CCBE1, DPP8, PLAC8, TGFBR3L,
CRADD, AC113398.2, SPSB1, ENSG00000272933, CACNA1D, NDUFS7, XTBD1, ENSG00000240875, ZNF155, ACBD5, VAMP1, PHOSPHO1, POLE4, GABPB2, YARS1, GGNBP2, MAPK4, RESF1, RBM28, MALAT1, NCDN, GLS, C11orf52, USP31, KMT2C,
PGAM5, REEP2, MRPL34, AKAP7, AC092944.1, SMAD5, H3-3A, C5AR1, BMPER, GNPTG, HPF1, ALDOA, HMGN3, TJP3, AC242426.3, GNAL, ADNP, ENSG00000280426, CCPG1, F12, EMX2, JADE1, AC112236.2, PIP4P2, SMG8,
SLC35C1, ZNF233, CDK11A, NR2F2, ANK3, DPYSL5, ZNF575, TMEM208, BASP1-AS1, BRF1, AFF4, B3GALT9, DLX2-DT, THAP2, ENSG00000275198, SMARCD2, LRIG3, ENSG00000213735, OGT, DDIT4, ASCC1, ENSG00000278020, IFT81, CHD2, AL513211.1,
MEGF10, AC025437.3, EFHC1, GEMIN7, BAX, NBEA, ZNF608, ATP2B4, FMN2, LDHA, ENSG00000145391, CHIC2, ENSG00000256637, TM7SF2, LINC00330, FGF9, FOXN2, PRKCE, MTUS1, VGLL4, TNC, TBC1D16, KMT2A, ENSG00000267001, TMEM101,
RBMS3-AS3, RAI14, STMND1, CBX4, UBE2O, CROCC, PIP5K1B, ASPH, AC022146.2, SETD5, RNF144B, TUBA1A, APOLD1, TBC1D10A, GNG3, ATF7IP, ENSG00000283485, PIM1, SEPHS1, MIR4727, RUBCN, MKKS, ENSG00000249352, AC131235.3, SPRING1,
PAPSS2, LIMA1, ACAD8, PPP6R1, SEMA6A, ZMIZ1-AS1, BACH2, LINC02470, EOLA1-DT, NOP10, AKAP1, ADD3-AS1, SLC11A2, SIX1, C6orf52, ABCB9, MIR7845, STUM, PLCE1, AP003174.1, HTT-AS, VWA7, EOLA1, C19orf47, ENSG00000256155,
SIAH2, RTEL1-TNFRSF6B, ASPNAT, ADAM11, PIPOX, LHX6, ENSG00000267174, PLD1, LOC100289091, INTS10, AC091271.1, ZBED3-AS1, ARID5B, PDE4D, ENSG00000215790, SLC16A14, AC006435.1, BICRAL, ACE, CCDC192, AL158151.3, AC104506.1, FBXO31, ENSG00000260729, AL162464.1,
ANXA11, PPP4R3A, GLI3, KLHDC9, EPCIP-AS1, Metazoa_SRP, UBE2E1, TRIB3, AMACR, NDUFS6, LAMP1, CCDC106, AVPI1, ZNF580, FAT3, MIR615, RBM27, CSRNP2, FBXL9P, AC034102.3, KIAA0319L, POLR3E, AC099554.1, ARHGAP18, SEC1P,
ZNF394, NDUFB7, ZBTB38, PRMT2IP, DBP, OCEL1, AL360181.4, LRFN2, LGALS8-AS1, CASZ1, ABCG1, STMN3, CLTC, ENSG00000248807, ATXN2-AS, RASSF4, ADAM22, STC1, FYN, NRN1L, ADIPOR1, SERPINI1, SSBP2, ETHE1, SEMA3C,
PLAG1, TGIF2, ZNF581, ENSG00000227775, TXNL1, NLRC5, RSPO3, NANS, ZNF875, PHAF1, MTARC1, ENSG00000236056, ENSG00000249112, MCM3, NELFB, TRADD, GUSBP1, TSR3, ERBB3, RNU6-360P, TRIM8, LNC-LBCS, MAP4, CLIC4, RNU6-920P,
U47924.2, AC239800.2, LOC124903670, BEND5, MED23, GEM, TRMT2A, CFDP1, GSPT1, FOXN4, THYN1, PTK7, H4C3, L3MBTL3, NTN4, ENSG00000126861, ENSG00000255471, TSEN15, MTF2, TBL1XR1, ADGRL1, AL627171.1, SCAF8, ENSG00000277469, AC026688.2,
ADGRB2, ARV1, ZFC3H1, PDE4B, SUB1, CRNKL1, AC023790.2, ATP6V0D1
